Organism: Danio rerio
Source: FishEnrichr library GO Biological Process 2018
Set type: genes annotated to a Gene Ontology biological process

Genes (53):
- ahr2 (aryl hydrocarbon receptor 2)
- arnt2 (aryl hydrocarbon receptor nuclear translocator 2)
- atad2b (ATPase family AAA domain containing 2B)
- brca2 (BRCA2 DNA repair associated)
- crebl2 (cAMP responsive element binding protein like 2)
- dpf2l (D4, zinc and double PHD fingers family 2, like)
- foxo6a (forkhead box O6 a)
- foxo6b (forkhead box O6 b)
- heyl (hes related family bHLH transcription factor with YRPW motif like)
- inpp5ka (inositol polyphosphate-5-phosphatase Ka)
- inpp5kb (inositol polyphosphate-5-phosphatase Kb)
- jun (Jun proto-oncogene, AP-1 transcription factor subunit)
- jupa (junction plakoglobin a)
- jupb (junction plakoglobin b)
- kiss1rb (KISS1 receptor b)
- mef2aa (myocyte enhancer factor 2aa)
- meox1 (mesenchyme homeobox 1)
- mtf2 (metal response element binding transcription factor 2)
- mybl2a (MYB proto-oncogene like 2a)
- mybl2b (MYB proto-oncogene like 2b)
- myrf (myelin regulatory factor)
- ncoa1 (nuclear receptor coactivator 1)
- ncoa2 (nuclear receptor coactivator 2)
- ncoa3 (nuclear receptor coactivator 3)
- ncoa6 (nuclear receptor coactivator 6)
- nfatc1 (nuclear factor of activated T cells 1)
- nfatc2a (nuclear factor of activated T cells 2a)
- nfatc4 (nuclear factor of activated T cells 4)
- nfia (nuclear factor I/A)
- nfic (nuclear factor I/C)
- npm1a (nucleophosmin 1a)
- npm1b (nucleophosmin 1b)
- onecut1 (one cut homeobox 1)
- onecut2 (one cut homeobox 2)
- onecutl (one cut domain, family member, like)
- pcgf5a (polycomb group ring finger 5a)
- pcgf5b (polycomb group ring finger 5b)
- pou5f3 (POU domain, class 5, transcription factor 3)
- rel (REL proto-oncogene, NF-kB subunit)
- rsf1a (remodeling and spacing factor 1a)
- rsf1b
- rtraf (RNA transcription, translation and transport factor)
- sec13 (SEC13 homolog, nuclear pore and COPII coat complex component)
- si:ch73-386h18
- si:dkey-93h22
- si:dkeyp-68b7
- tet1 (tet methylcytosine dioxygenase 1)
- tet2 (tet methylcytosine dioxygenase 2)
- tet3 (tet methylcytosine dioxygenase 3)
- vgll2a (vestigial-like family member 2a)
- waca (WW domain containing adaptor with coiled-coil a)
- wbp2nl (WBP2 N-terminal like)
- zgc:173577 (zgc:173577)

Gene set: thoc5
